Lung-bronchial Vessel Endothelial Cell
Homo sapiens, Enrichr library Tabula Sapiens

Set type: marker genes of a cell type
Resource: https://tabula-sapiens-portal.ds.czbiohub.org/

Genes (100):
- ACKR1 (atypical chemokine receptor 1 (Duffy blood group))
- ACTG1 (actin gamma 1)
- B2M (beta-2-microglobulin)
- CLDN5 (claudin 5)
- EEF1A1 (eukaryotic translation elongation factor 1 alpha 1)
- EIF1 (eukaryotic translation initiation factor 1)
- FAU (FAU ubiquitin like and ribosomal protein S30 fusion)
- FOS (Fos proto-oncogene, AP-1 transcription factor subunit)
- GAPDH (glyceraldehyde-3-phosphate dehydrogenase)
- HSP90AA1 (heat shock protein 90 alpha family class A member 1)
- HSP90AB1 (heat shock protein 90 alpha family class B member 1)
- HSP90B1 (heat shock protein 90 beta family member 1)
- IFITM3 (interferon induced transmembrane protein 3)
- IGFBP7 (insulin like growth factor binding protein 7)
- JUN (Jun proto-oncogene, AP-1 transcription factor subunit)
- MGP (matrix Gla protein)
- MT-ATP6 (mitochondrially encoded ATP synthase 6)
- MT-CO1 (mitochondrially encoded cytochrome c oxidase I)
- MT-CO2 (mitochondrially encoded cytochrome c oxidase II)
- MT-CO3 (mitochondrially encoded cytochrome c oxidase III)
- MT-CYB (mitochondrially encoded cytochrome b)
- MT-ND1 (mitochondrially encoded NADH dehydrogenase 1)
- MT-ND2 (mitochondrially encoded NADH dehydrogenase 2)
- MT-ND3 (mitochondrially encoded NADH dehydrogenase 3)
- MT-ND4 (mitochondrially encoded NADH dehydrogenase 4)
- MYL6 (myosin light chain 6)
- NACA (nascent polypeptide associated complex subunit alpha)
- NFKBIA (NFKB inhibitor alpha)
- PDLIM1 (PDZ and LIM domain 1)
- PTMA (prothymosin alpha)
- RACK1 (receptor for activated C kinase 1)
- RPL10A (ribosomal protein L10a)
- RPL11 (ribosomal protein L11)
- RPL12 (ribosomal protein L12)
- RPL13A (ribosomal protein L13a)
- RPL14 (ribosomal protein L14)
- RPL15 (ribosomal protein L15)
- RPL18 (ribosomal protein L18)
- RPL18A (ribosomal protein L18a)
- RPL19 (ribosomal protein L19)
- RPL21 (ribosomal protein L21)
- RPL23A (ribosomal protein L23a)
- RPL26 (ribosomal protein L26)
- RPL27A (ribosomal protein L27a)
- RPL28 (ribosomal protein L28)
- RPL29 (ribosomal protein L29)
- RPL3 (ribosomal protein L3)
- RPL30 (ribosomal protein L30)
- RPL32 (ribosomal protein L32)
- RPL34 (ribosomal protein L34)
- RPL35 (ribosomal protein L35)
- RPL35A (ribosomal protein L35a)
- RPL36 (ribosomal protein L36)
- RPL37 (ribosomal protein L37)
- RPL37A (ribosomal protein L37a)
- RPL38 (ribosomal protein L38)
- RPL39 (ribosomal protein L39)
- RPL41 (ribosomal protein L41)
- RPL5 (ribosomal protein L5)
- RPL6 (ribosomal protein L6)
- RPL7A (ribosomal protein L7a)
- RPL8 (ribosomal protein L8)
- RPL9 (ribosomal protein L9)
- RPLP0 (ribosomal protein lateral stalk subunit P0)
- RPLP1 (ribosomal protein lateral stalk subunit P1)
- RPLP2 (ribosomal protein lateral stalk subunit P2)
- RPS11 (ribosomal protein S11)
- RPS13 (ribosomal protein S13)
- RPS14 (ribosomal protein S14)
- RPS15 (ribosomal protein S15)
- RPS15A (ribosomal protein S15a)
- RPS16 (ribosomal protein S16)
- RPS18 (ribosomal protein S18)
- RPS19 (ribosomal protein S19)
- RPS2 (ribosomal protein S2)
- RPS21 (ribosomal protein S21)
- RPS23 (ribosomal protein S23)
- RPS24 (ribosomal protein S24)
- RPS27 (ribosomal protein S27)
- RPS27A (ribosomal protein S27a)
- RPS28 (ribosomal protein S28)
- RPS29 (ribosomal protein S29)
- RPS3 (ribosomal protein S3)
- RPS3A (ribosomal protein S3A)
- RPS4X (ribosomal protein S4 X-linked)
- RPS5 (ribosomal protein S5)
- RPS6 (ribosomal protein S6)
- RPS7 (ribosomal protein S7)
- RPS8 (ribosomal protein S8)
- RPS9 (ribosomal protein S9)
- S100A6 (S100 calcium binding protein A6)
- SPARCL1 (SPARC like 1)
- TIMP1 (TIMP metallopeptidase inhibitor 1)
- TMSB10 (thymosin beta 10)
- TMSB4X (thymosin beta 4 X-linked)
- TPT1 (tumor protein, translationally-controlled 1)
- VIM (vimentin)
- VWF (von Willebrand factor)
- YBX3 (Y-box binding protein 3)
- ZFP36 (ZFP36 zinc finger CCCH-type)
